synaptic vesicle budding
Drosophila melanogaster, Gene Ontology annotations

Evagination of a membrane to form a synaptic vesicle.

Identifier: GO:0070142
Parent terms: is a vesicle budding from membrane; part of synaptic vesicle transport
Child terms with annotated genes: synaptic vesicle budding from endosome (1); synaptic vesicle budding from presynaptic endocytic zone membrane (1)
Aspect: biological process
Evidence codes: IMP mutant phenotype

Genes annotated directly (1):
- Fmr1 (Fragile X messenger ribonucleoprotein 1): involved in, IMP PMID:18280750

Further genes annotated to more specific terms (2):
g, shi
